# 3' overhang single-stranded DNA endodeoxyribonuclease activity (GO:1990599)

Organism: Homo sapiens
Source: miEAA, GO Annotations indirect mature

microRNAs (90):
hsa-let-7b-5p, hsa-miR-106a-5p, hsa-miR-1237-5p, hsa-miR-1266-3p, hsa-miR-1271-3p, hsa-miR-1275, hsa-miR-140-3p, hsa-miR-1468-3p, hsa-miR-152-5p, hsa-miR-188-3p, hsa-miR-192-5p, hsa-miR-196a-3p, hsa-miR-1976, hsa-miR-19a-3p, hsa-miR-19b-3p, hsa-miR-2276-5p, hsa-miR-296-3p, hsa-miR-3135a, hsa-miR-3190-5p, hsa-miR-3606-5p, hsa-miR-371a-5p, hsa-miR-371b-5p, hsa-miR-372-5p, hsa-miR-373-5p, hsa-miR-3918,
hsa-miR-3926, hsa-miR-4260, hsa-miR-4263, hsa-miR-4427, hsa-miR-4432, hsa-miR-4433a-3p, hsa-miR-4436b-5p, hsa-miR-4488, hsa-miR-4499, hsa-miR-450a-2-3p, hsa-miR-451b, hsa-miR-455-5p, hsa-miR-4649-3p, hsa-miR-4665-5p, hsa-miR-4696, hsa-miR-4697-5p, hsa-miR-4704-3p, hsa-miR-4768-3p, hsa-miR-5008-3p, hsa-miR-5008-5p, hsa-miR-508-5p, hsa-miR-513a-5p, hsa-miR-532-3p, hsa-miR-544b, hsa-miR-548ac,
hsa-miR-548aj-5p, hsa-miR-548aw, hsa-miR-548bb-3p, hsa-miR-548d-3p, hsa-miR-548f-5p, hsa-miR-548g-5p, hsa-miR-548h-3p, hsa-miR-548s, hsa-miR-548x-5p, hsa-miR-548z, hsa-miR-550a-3-5p, hsa-miR-550a-5p, hsa-miR-550b-2-5p, hsa-miR-551b-5p, hsa-miR-5572, hsa-miR-580-3p, hsa-miR-6070, hsa-miR-6089, hsa-miR-616-5p, hsa-miR-642a-5p, hsa-miR-6501-3p, hsa-miR-6509-3p, hsa-miR-6512-3p, hsa-miR-6720-5p, hsa-miR-6734-3p,
hsa-miR-6737-3p, hsa-miR-6751-5p, hsa-miR-6803-5p, hsa-miR-6845-3p, hsa-miR-6846-5p, hsa-miR-6848-5p, hsa-miR-6849-3p, hsa-miR-6889-3p, hsa-miR-6892-3p, hsa-miR-7109-3p, hsa-miR-7109-5p, hsa-miR-7110-3p, hsa-miR-7157-3p, hsa-miR-766-3p, hsa-miR-873-3p
